# miRNA-mediated gene silencing by inhibition of translation (GO:0035278)

Organism: Homo sapiens
Source: miEAA, GO Annotations indirect mature

microRNAs (963):
hsa-let-7a-5p, hsa-let-7b-5p, hsa-let-7c-5p, hsa-let-7d-5p, hsa-let-7e-5p, hsa-let-7f-5p, hsa-let-7g-5p, hsa-let-7i-5p, hsa-miR-1-3p, hsa-miR-1-5p, hsa-miR-100-3p, hsa-miR-101-3p, hsa-miR-101-5p, hsa-miR-103a-3p, hsa-miR-106a-3p, hsa-miR-106a-5p, hsa-miR-106b-5p, hsa-miR-107, hsa-miR-10a-3p, hsa-miR-10b-3p, hsa-miR-1178-3p, hsa-miR-1193, hsa-miR-1197, hsa-miR-1200, hsa-miR-1207-5p,
hsa-miR-122-5p, hsa-miR-1224-5p, hsa-miR-1226-5p, hsa-miR-1229-3p, hsa-miR-1237-3p, hsa-miR-1238-3p, hsa-miR-124-3p, hsa-miR-1243, hsa-miR-1245a, hsa-miR-1248, hsa-miR-1249-5p, hsa-miR-1251-5p, hsa-miR-1252-3p, hsa-miR-1252-5p, hsa-miR-1255a, hsa-miR-1255b-5p, hsa-miR-1256, hsa-miR-125a-3p, hsa-miR-125b-2-3p, hsa-miR-125b-5p, hsa-miR-126-5p, hsa-miR-1260b, hsa-miR-1264, hsa-miR-1271-5p, hsa-miR-1273h-5p,
hsa-miR-1275, hsa-miR-1276, hsa-miR-1277-5p, hsa-miR-1279, hsa-miR-128-3p, hsa-miR-1286, hsa-miR-129-5p, hsa-miR-1295a, hsa-miR-1295b-5p, hsa-miR-1296-5p, hsa-miR-1297, hsa-miR-1298-3p, hsa-miR-1299, hsa-miR-1304-3p, hsa-miR-1305, hsa-miR-1306-5p, hsa-miR-130a-3p, hsa-miR-130a-5p, hsa-miR-130b-3p, hsa-miR-132-3p, hsa-miR-1321, hsa-miR-1323, hsa-miR-1324, hsa-miR-133a-3p, hsa-miR-133b,
hsa-miR-1343-3p, hsa-miR-1343-5p, hsa-miR-137-3p, hsa-miR-138-2-3p, hsa-miR-138-5p, hsa-miR-139-5p, hsa-miR-143-3p, hsa-miR-143-5p, hsa-miR-144-3p, hsa-miR-145-3p, hsa-miR-145-5p, hsa-miR-1468-3p, hsa-miR-146b-5p, hsa-miR-148a-3p, hsa-miR-148b-3p, hsa-miR-149-3p, hsa-miR-149-5p, hsa-miR-150-5p, hsa-miR-151a-5p, hsa-miR-152-3p, hsa-miR-155-5p, hsa-miR-15a-5p, hsa-miR-15b-5p, hsa-miR-16-2-3p, hsa-miR-16-5p,
hsa-miR-17-3p, hsa-miR-17-5p, hsa-miR-181a-5p, hsa-miR-181b-2-3p, hsa-miR-181b-3p, hsa-miR-181b-5p, hsa-miR-181c-5p, hsa-miR-181d-5p, hsa-miR-182-5p, hsa-miR-1825, hsa-miR-1827, hsa-miR-183-5p, hsa-miR-184, hsa-miR-185-5p, hsa-miR-186-3p, hsa-miR-186-5p, hsa-miR-187-5p, hsa-miR-18a-3p, hsa-miR-18a-5p, hsa-miR-18b-5p, hsa-miR-190a-3p, hsa-miR-190a-5p, hsa-miR-190b-5p, hsa-miR-1910-3p, hsa-miR-1911-5p,
hsa-miR-1912-3p, hsa-miR-1915-3p, hsa-miR-1915-5p, hsa-miR-192-3p, hsa-miR-192-5p, hsa-miR-193b-3p, hsa-miR-193b-5p, hsa-miR-194-5p, hsa-miR-195-3p, hsa-miR-195-5p, hsa-miR-197-3p, hsa-miR-1976, hsa-miR-19a-3p, hsa-miR-19b-3p, hsa-miR-202-3p, hsa-miR-202-5p, hsa-miR-203a-3p, hsa-miR-203b-3p, hsa-miR-204-3p, hsa-miR-204-5p, hsa-miR-205-3p, hsa-miR-2052, hsa-miR-2053, hsa-miR-20a-5p, hsa-miR-20b-5p,
hsa-miR-21-5p, hsa-miR-210-3p, hsa-miR-211-5p, hsa-miR-2110, hsa-miR-2113, hsa-miR-2115-3p, hsa-miR-2115-5p, hsa-miR-2116-5p, hsa-miR-2117, hsa-miR-212-3p, hsa-miR-212-5p, hsa-miR-214-3p, hsa-miR-214-5p, hsa-miR-215-5p, hsa-miR-216a-3p, hsa-miR-216b-3p, hsa-miR-218-5p, hsa-miR-219a-2-3p, hsa-miR-219b-3p, hsa-miR-22-3p, hsa-miR-22-5p, hsa-miR-221-3p, hsa-miR-222-3p, hsa-miR-223-5p, hsa-miR-224-5p,
hsa-miR-2277-3p, hsa-miR-2278, hsa-miR-23a-3p, hsa-miR-23a-5p, hsa-miR-23b-3p, hsa-miR-23b-5p, hsa-miR-23c, hsa-miR-24-3p, hsa-miR-2467-3p, hsa-miR-25-3p, hsa-miR-2682-3p, hsa-miR-2682-5p, hsa-miR-26a-5p, hsa-miR-26b-5p, hsa-miR-27a-3p, hsa-miR-27b-3p, hsa-miR-28-3p, hsa-miR-2909, hsa-miR-299-5p, hsa-miR-29a-3p, hsa-miR-29b-1-5p, hsa-miR-29b-3p, hsa-miR-29c-3p, hsa-miR-300, hsa-miR-301a-3p,
hsa-miR-301b-3p, hsa-miR-302a-3p, hsa-miR-302a-5p, hsa-miR-302b-3p, hsa-miR-302b-5p, hsa-miR-302c-3p, hsa-miR-302c-5p, hsa-miR-302d-3p, hsa-miR-302d-5p, hsa-miR-302e, hsa-miR-302f, hsa-miR-3074-5p, hsa-miR-30a-5p, hsa-miR-30b-3p, hsa-miR-30b-5p, hsa-miR-30c-1-3p, hsa-miR-30c-2-3p, hsa-miR-30c-5p, hsa-miR-30d-5p, hsa-miR-30e-5p, hsa-miR-31-3p, hsa-miR-31-5p, hsa-miR-3117-3p, hsa-miR-3120-3p, hsa-miR-3121-3p,
hsa-miR-3122, hsa-miR-3123, hsa-miR-3124-3p, hsa-miR-3126-5p, hsa-miR-3127-5p, hsa-miR-3130-5p, hsa-miR-3133, hsa-miR-3134, hsa-miR-3135b, hsa-miR-3144-5p, hsa-miR-3148, hsa-miR-3150a-3p, hsa-miR-3150b-3p, hsa-miR-3151-5p, hsa-miR-3152-5p, hsa-miR-3156-5p, hsa-miR-3158-3p, hsa-miR-3163, hsa-miR-3166, hsa-miR-3169, hsa-miR-3170, hsa-miR-3173-3p, hsa-miR-3175, hsa-miR-3180-5p, hsa-miR-3182,
hsa-miR-3187-3p, hsa-miR-3189-5p, hsa-miR-3192-5p, hsa-miR-3197, hsa-miR-32-5p, hsa-miR-3200-5p, hsa-miR-320a-3p, hsa-miR-320b, hsa-miR-320c, hsa-miR-320d, hsa-miR-323a-3p, hsa-miR-324-5p, hsa-miR-325, hsa-miR-326, hsa-miR-328-3p, hsa-miR-329-3p, hsa-miR-329-5p, hsa-miR-330-3p, hsa-miR-331-3p, hsa-miR-331-5p, hsa-miR-335-5p, hsa-miR-337-3p, hsa-miR-33a-3p, hsa-miR-33a-5p, hsa-miR-33b-5p,
hsa-miR-346, hsa-miR-34a-5p, hsa-miR-34b-5p, hsa-miR-34c-3p, hsa-miR-361-5p, hsa-miR-3613-3p, hsa-miR-3614-5p, hsa-miR-3616-3p, hsa-miR-3616-5p, hsa-miR-3619-3p, hsa-miR-3619-5p, hsa-miR-362-3p, hsa-miR-3620-3p, hsa-miR-3646, hsa-miR-3649, hsa-miR-3652, hsa-miR-3654, hsa-miR-3658, hsa-miR-3660, hsa-miR-3662, hsa-miR-3663-5p, hsa-miR-3664-5p, hsa-miR-3666, hsa-miR-3667-3p, hsa-miR-3668,
hsa-miR-3671, hsa-miR-3672, hsa-miR-3678-3p, hsa-miR-3680-3p, hsa-miR-3681-3p, hsa-miR-3686, hsa-miR-3688-3p, hsa-miR-3688-5p, hsa-miR-3689a-3p, hsa-miR-3689b-3p, hsa-miR-3689c, hsa-miR-369-3p, hsa-miR-3690, hsa-miR-3691-3p, hsa-miR-3692-5p, hsa-miR-370-3p, hsa-miR-371a-5p, hsa-miR-371b-5p, hsa-miR-372-3p, hsa-miR-372-5p, hsa-miR-373-3p, hsa-miR-373-5p, hsa-miR-374a-5p, hsa-miR-374b-3p, hsa-miR-374b-5p,
hsa-miR-376a-3p, hsa-miR-377-5p, hsa-miR-378a-3p, hsa-miR-378a-5p, hsa-miR-378j, hsa-miR-380-3p, hsa-miR-381-3p, hsa-miR-382-3p, hsa-miR-383-3p, hsa-miR-383-5p, hsa-miR-3908, hsa-miR-3910, hsa-miR-3913-5p, hsa-miR-3915, hsa-miR-3918, hsa-miR-3919, hsa-miR-3921, hsa-miR-3924, hsa-miR-3925-3p, hsa-miR-3925-5p, hsa-miR-3927-3p, hsa-miR-3934-3p, hsa-miR-3934-5p, hsa-miR-3935, hsa-miR-3940-5p,
hsa-miR-3941, hsa-miR-3942-3p, hsa-miR-3942-5p, hsa-miR-3944-5p, hsa-miR-409-3p, hsa-miR-410-3p, hsa-miR-412-3p, hsa-miR-421, hsa-miR-423-3p, hsa-miR-424-5p, hsa-miR-425-5p, hsa-miR-4252, hsa-miR-4256, hsa-miR-4259, hsa-miR-4260, hsa-miR-4263, hsa-miR-4266, hsa-miR-4269, hsa-miR-4270, hsa-miR-4271, hsa-miR-4272, hsa-miR-4273, hsa-miR-4276, hsa-miR-4277, hsa-miR-4279,
hsa-miR-4284, hsa-miR-4294, hsa-miR-4295, hsa-miR-4302, hsa-miR-4306, hsa-miR-4307, hsa-miR-4308, hsa-miR-4310, hsa-miR-4311, hsa-miR-4312, hsa-miR-4314, hsa-miR-4317, hsa-miR-4325, hsa-miR-4328, hsa-miR-4420, hsa-miR-4428, hsa-miR-4429, hsa-miR-4430, hsa-miR-4433a-3p, hsa-miR-4435, hsa-miR-4436a, hsa-miR-4436b-3p, hsa-miR-4438, hsa-miR-4441, hsa-miR-4446-3p,
hsa-miR-4447, hsa-miR-4458, hsa-miR-4464, hsa-miR-4465, hsa-miR-4466, hsa-miR-4467, hsa-miR-4468, hsa-miR-4472, hsa-miR-4473, hsa-miR-4476, hsa-miR-4477b, hsa-miR-4481, hsa-miR-4482-3p, hsa-miR-4482-5p, hsa-miR-4485-5p, hsa-miR-4493, hsa-miR-4495, hsa-miR-449c-5p, hsa-miR-4500, hsa-miR-4503, hsa-miR-4507, hsa-miR-4509, hsa-miR-450a-2-3p, hsa-miR-4510, hsa-miR-4511,
hsa-miR-4514, hsa-miR-4519, hsa-miR-452-3p, hsa-miR-4520-3p, hsa-miR-4522, hsa-miR-4524a-3p, hsa-miR-4524b-3p, hsa-miR-4525, hsa-miR-4526, hsa-miR-4528, hsa-miR-4533, hsa-miR-4534, hsa-miR-454-3p, hsa-miR-4540, hsa-miR-455-3p, hsa-miR-4632-5p, hsa-miR-4634, hsa-miR-4635, hsa-miR-4638-3p, hsa-miR-4639-3p, hsa-miR-4643, hsa-miR-4644, hsa-miR-4646-5p, hsa-miR-4652-3p, hsa-miR-4653-3p,
hsa-miR-4653-5p, hsa-miR-4659a-3p, hsa-miR-4659b-3p, hsa-miR-466, hsa-miR-4665-5p, hsa-miR-4666a-5p, hsa-miR-4666b, hsa-miR-4667-5p, hsa-miR-4668-3p, hsa-miR-4668-5p, hsa-miR-4671-3p, hsa-miR-4677-3p, hsa-miR-4677-5p, hsa-miR-4679, hsa-miR-4680-5p, hsa-miR-4682, hsa-miR-4684-5p, hsa-miR-4686, hsa-miR-4689, hsa-miR-4690-3p, hsa-miR-4690-5p, hsa-miR-4692, hsa-miR-4695-5p, hsa-miR-4698, hsa-miR-4699-3p,
hsa-miR-4700-5p, hsa-miR-4701-5p, hsa-miR-4703-5p, hsa-miR-4708-5p, hsa-miR-4709-5p, hsa-miR-4714-5p, hsa-miR-4715-3p, hsa-miR-4716-3p, hsa-miR-4717-5p, hsa-miR-4719, hsa-miR-4721, hsa-miR-4722-3p, hsa-miR-4722-5p, hsa-miR-4723-5p, hsa-miR-4725-3p, hsa-miR-4727-5p, hsa-miR-4728-5p, hsa-miR-4729, hsa-miR-4731-5p, hsa-miR-4739, hsa-miR-4740-3p, hsa-miR-4742-5p, hsa-miR-4744, hsa-miR-4745-5p, hsa-miR-4746-3p,
hsa-miR-4747-5p, hsa-miR-4748, hsa-miR-4753-5p, hsa-miR-4755-3p, hsa-miR-4755-5p, hsa-miR-4756-3p, hsa-miR-4756-5p, hsa-miR-4757-5p, hsa-miR-4758-3p, hsa-miR-4759, hsa-miR-4761-3p, hsa-miR-4763-3p, hsa-miR-4766-3p, hsa-miR-4768-3p, hsa-miR-4769-3p, hsa-miR-4770, hsa-miR-4776-5p, hsa-miR-4777-3p, hsa-miR-4779, hsa-miR-4781-3p, hsa-miR-4782-5p, hsa-miR-4784, hsa-miR-4785, hsa-miR-4789-5p, hsa-miR-4795-3p,
hsa-miR-4796-3p, hsa-miR-4799-5p, hsa-miR-4803, hsa-miR-484, hsa-miR-485-3p, hsa-miR-486-3p, hsa-miR-488-3p, hsa-miR-491-3p, hsa-miR-495-3p, hsa-miR-497-5p, hsa-miR-498-5p, hsa-miR-5000-3p, hsa-miR-5000-5p, hsa-miR-5002-5p, hsa-miR-5003-3p, hsa-miR-5006-3p, hsa-miR-5007-3p, hsa-miR-500b-3p, hsa-miR-5010-3p, hsa-miR-5010-5p, hsa-miR-5011-5p, hsa-miR-502-5p, hsa-miR-503-5p, hsa-miR-504-3p, hsa-miR-504-5p,
hsa-miR-505-3p, hsa-miR-505-5p, hsa-miR-506-3p, hsa-miR-506-5p, hsa-miR-5088-5p, hsa-miR-5089-3p, hsa-miR-5089-5p, hsa-miR-5093, hsa-miR-5094, hsa-miR-510-3p, hsa-miR-5100, hsa-miR-511-5p, hsa-miR-512-3p, hsa-miR-513a-5p, hsa-miR-513b-3p, hsa-miR-513b-5p, hsa-miR-513c-5p, hsa-miR-514b-5p, hsa-miR-515-5p, hsa-miR-516a-3p, hsa-miR-516b-3p, hsa-miR-516b-5p, hsa-miR-517-5p, hsa-miR-5186, hsa-miR-5187-5p,
hsa-miR-518a-5p, hsa-miR-5193, hsa-miR-5196-5p, hsa-miR-5197-3p, hsa-miR-519d-3p, hsa-miR-519d-5p, hsa-miR-519e-5p, hsa-miR-520a-3p, hsa-miR-520a-5p, hsa-miR-520b-3p, hsa-miR-520c-3p, hsa-miR-520d-3p, hsa-miR-520d-5p, hsa-miR-520e-3p, hsa-miR-520g-3p, hsa-miR-520h, hsa-miR-524-5p, hsa-miR-525-5p, hsa-miR-526b-3p, hsa-miR-527, hsa-miR-539-3p, hsa-miR-539-5p, hsa-miR-541-3p, hsa-miR-542-5p, hsa-miR-543,
hsa-miR-545-3p, hsa-miR-548a-3p, hsa-miR-548a-5p, hsa-miR-548aa, hsa-miR-548ab, hsa-miR-548ad-5p, hsa-miR-548ae-5p, hsa-miR-548aj-5p, hsa-miR-548ak, hsa-miR-548am-5p, hsa-miR-548an, hsa-miR-548ap-3p, hsa-miR-548ap-5p, hsa-miR-548aq-5p, hsa-miR-548ar-3p, hsa-miR-548ar-5p, hsa-miR-548as-3p, hsa-miR-548as-5p, hsa-miR-548at-3p, hsa-miR-548at-5p, hsa-miR-548au-5p, hsa-miR-548av-5p, hsa-miR-548aw, hsa-miR-548ay-3p, hsa-miR-548ay-5p,
hsa-miR-548az-3p, hsa-miR-548az-5p, hsa-miR-548b-3p, hsa-miR-548b-5p, hsa-miR-548bb-5p, hsa-miR-548c-3p, hsa-miR-548c-5p, hsa-miR-548d-5p, hsa-miR-548e-3p, hsa-miR-548e-5p, hsa-miR-548f-3p, hsa-miR-548f-5p, hsa-miR-548g-5p, hsa-miR-548h-5p, hsa-miR-548i, hsa-miR-548j-5p, hsa-miR-548k, hsa-miR-548l, hsa-miR-548m, hsa-miR-548n, hsa-miR-548o-3p, hsa-miR-548o-5p, hsa-miR-548p, hsa-miR-548s, hsa-miR-548t-3p,
hsa-miR-548t-5p, hsa-miR-548v, hsa-miR-548w, hsa-miR-548x-5p, hsa-miR-548y, hsa-miR-551b-5p, hsa-miR-554, hsa-miR-5571-5p, hsa-miR-5572, hsa-miR-558, hsa-miR-5582-5p, hsa-miR-5584-3p, hsa-miR-5584-5p, hsa-miR-5586-5p, hsa-miR-5587-5p, hsa-miR-5589-5p, hsa-miR-559, hsa-miR-561-3p, hsa-miR-5680, hsa-miR-5681a, hsa-miR-5685, hsa-miR-5688, hsa-miR-5689, hsa-miR-569, hsa-miR-5692a,
hsa-miR-5692b, hsa-miR-5692c, hsa-miR-5697, hsa-miR-5698, hsa-miR-5699-5p, hsa-miR-570-3p, hsa-miR-5700, hsa-miR-5706, hsa-miR-573, hsa-miR-5739, hsa-miR-576-5p, hsa-miR-577, hsa-miR-578, hsa-miR-580-3p, hsa-miR-582-5p, hsa-miR-583, hsa-miR-586, hsa-miR-587, hsa-miR-588, hsa-miR-590-5p, hsa-miR-593-5p, hsa-miR-602, hsa-miR-603, hsa-miR-605-3p, hsa-miR-607,
hsa-miR-6071, hsa-miR-6074, hsa-miR-6076, hsa-miR-6077, hsa-miR-6079, hsa-miR-6083, hsa-miR-6086, hsa-miR-6088, hsa-miR-6124, hsa-miR-6125, hsa-miR-6126, hsa-miR-6127, hsa-miR-6129, hsa-miR-6130, hsa-miR-6131, hsa-miR-6132, hsa-miR-6133, hsa-miR-6134, hsa-miR-615-3p, hsa-miR-616-5p, hsa-miR-6165, hsa-miR-619-5p, hsa-miR-623, hsa-miR-624-3p, hsa-miR-625-5p,
hsa-miR-627-3p, hsa-miR-627-5p, hsa-miR-628-3p, hsa-miR-629-3p, hsa-miR-637, hsa-miR-640, hsa-miR-644a, hsa-miR-646, hsa-miR-6501-3p, hsa-miR-6504-3p, hsa-miR-6506-5p, hsa-miR-6507-5p, hsa-miR-6509-5p, hsa-miR-651-3p, hsa-miR-6510-5p, hsa-miR-6511a-3p, hsa-miR-6511a-5p, hsa-miR-6511b-3p, hsa-miR-6511b-5p, hsa-miR-6512-3p, hsa-miR-6512-5p, hsa-miR-6513-3p, hsa-miR-6513-5p, hsa-miR-6514-3p, hsa-miR-6515-5p,
hsa-miR-652-3p, hsa-miR-654-5p, hsa-miR-655-5p, hsa-miR-658, hsa-miR-660-3p, hsa-miR-670-3p, hsa-miR-671-5p, hsa-miR-6715b-3p, hsa-miR-6715b-5p, hsa-miR-6719-3p, hsa-miR-6720-5p, hsa-miR-6721-5p, hsa-miR-6727-3p, hsa-miR-6730-3p, hsa-miR-6730-5p, hsa-miR-6731-5p, hsa-miR-6734-3p, hsa-miR-6734-5p, hsa-miR-6735-3p, hsa-miR-6735-5p, hsa-miR-6737-5p, hsa-miR-6739-3p, hsa-miR-6742-3p, hsa-miR-6744-3p, hsa-miR-6747-3p,
hsa-miR-6748-5p, hsa-miR-675-5p, hsa-miR-6750-5p, hsa-miR-6751-5p, hsa-miR-6752-3p, hsa-miR-6754-3p, hsa-miR-6754-5p, hsa-miR-6755-3p, hsa-miR-6756-5p, hsa-miR-6757-3p, hsa-miR-6758-5p, hsa-miR-676-5p, hsa-miR-6763-5p, hsa-miR-6764-5p, hsa-miR-6765-3p, hsa-miR-6765-5p, hsa-miR-6766-5p, hsa-miR-6769a-5p, hsa-miR-6769b-5p, hsa-miR-6770-3p, hsa-miR-6777-3p, hsa-miR-6777-5p, hsa-miR-6778-3p, hsa-miR-6779-5p, hsa-miR-6780a-3p,
hsa-miR-6780a-5p, hsa-miR-6780b-5p, hsa-miR-6781-5p, hsa-miR-6782-3p, hsa-miR-6783-3p, hsa-miR-6785-5p, hsa-miR-6788-5p, hsa-miR-6790-3p, hsa-miR-6791-3p, hsa-miR-6792-5p, hsa-miR-6793-3p, hsa-miR-6793-5p, hsa-miR-6794-3p, hsa-miR-6794-5p, hsa-miR-6795-5p, hsa-miR-6797-3p, hsa-miR-6797-5p, hsa-miR-6798-5p, hsa-miR-6803-5p, hsa-miR-6804-5p, hsa-miR-6807-5p, hsa-miR-6808-5p, hsa-miR-6810-5p, hsa-miR-6811-3p, hsa-miR-6811-5p,
hsa-miR-6812-5p, hsa-miR-6817-5p, hsa-miR-6819-3p, hsa-miR-6819-5p, hsa-miR-6820-5p, hsa-miR-6821-3p, hsa-miR-6822-5p, hsa-miR-6823-5p, hsa-miR-6825-5p, hsa-miR-6827-5p, hsa-miR-6828-3p, hsa-miR-6828-5p, hsa-miR-6829-3p, hsa-miR-6830-3p, hsa-miR-6831-5p, hsa-miR-6832-3p, hsa-miR-6834-3p, hsa-miR-6834-5p, hsa-miR-6836-3p, hsa-miR-6836-5p, hsa-miR-6837-3p, hsa-miR-6838-3p, hsa-miR-6838-5p, hsa-miR-6839-5p, hsa-miR-6841-3p,
hsa-miR-6843-3p, hsa-miR-6844, hsa-miR-6847-3p, hsa-miR-6848-3p, hsa-miR-6849-3p, hsa-miR-6852-5p, hsa-miR-6853-3p, hsa-miR-6855-5p, hsa-miR-6856-3p, hsa-miR-6856-5p, hsa-miR-6857-5p, hsa-miR-6858-5p, hsa-miR-6863, hsa-miR-6864-3p, hsa-miR-6866-5p, hsa-miR-6868-3p, hsa-miR-6870-5p, hsa-miR-6873-5p, hsa-miR-6875-3p, hsa-miR-6875-5p, hsa-miR-6876-5p, hsa-miR-6877-3p, hsa-miR-6878-3p, hsa-miR-6878-5p, hsa-miR-6879-5p,
hsa-miR-6881-3p, hsa-miR-6881-5p, hsa-miR-6882-3p, hsa-miR-6883-5p, hsa-miR-6887-3p, hsa-miR-6887-5p, hsa-miR-6888-5p, hsa-miR-6889-5p, hsa-miR-6890-3p, hsa-miR-6891-5p, hsa-miR-6893-3p, hsa-miR-6893-5p, hsa-miR-6895-5p, hsa-miR-7-1-3p, hsa-miR-7-2-3p, hsa-miR-7-5p, hsa-miR-7106-3p, hsa-miR-7106-5p, hsa-miR-7109-5p, hsa-miR-7111-3p, hsa-miR-7111-5p, hsa-miR-7113-3p, hsa-miR-7150, hsa-miR-7151-3p, hsa-miR-7152-5p,
hsa-miR-7155-5p, hsa-miR-7156-5p, hsa-miR-7157-5p, hsa-miR-7158-3p, hsa-miR-7159-5p, hsa-miR-7162-5p, hsa-miR-744-3p, hsa-miR-744-5p, hsa-miR-759, hsa-miR-761, hsa-miR-764, hsa-miR-765, hsa-miR-766-3p, hsa-miR-766-5p, hsa-miR-767-3p, hsa-miR-769-3p, hsa-miR-7843-5p, hsa-miR-7845-5p, hsa-miR-7847-3p, hsa-miR-7852-3p, hsa-miR-7977, hsa-miR-802, hsa-miR-8054, hsa-miR-8055, hsa-miR-8063,
hsa-miR-8064, hsa-miR-8070, hsa-miR-8074, hsa-miR-8075, hsa-miR-8079, hsa-miR-8081, hsa-miR-8082, hsa-miR-8083, hsa-miR-8085, hsa-miR-8089, hsa-miR-8485, hsa-miR-873-5p, hsa-miR-877-3p, hsa-miR-877-5p, hsa-miR-885-3p, hsa-miR-887-5p, hsa-miR-891a-3p, hsa-miR-891b, hsa-miR-892b, hsa-miR-892c-5p, hsa-miR-922, hsa-miR-92a-1-5p, hsa-miR-92a-2-5p, hsa-miR-92a-3p, hsa-miR-92b-5p,
hsa-miR-93-3p, hsa-miR-93-5p, hsa-miR-937-5p, hsa-miR-939-3p, hsa-miR-939-5p, hsa-miR-940, hsa-miR-942-5p, hsa-miR-944, hsa-miR-95-5p, hsa-miR-9500, hsa-miR-96-5p, hsa-miR-98-5p, hsa-miR-99a-5p
